Organism: Homo sapiens
Source: ChEA3 tissue library, osteoblast
Content: genes co-expressed with the factor in samples of this tissue

Co-expressed genes (300):
UGT2B4, TRIM58, FRMPD1, ST8SIA4, RYR1, IGLV11-55, CEP152, AC144838.2, OR4K3, OR5D3, RP11-261B23.2, RP11-361M10.4, TRIM53BP, TIE1, ACTN2, MAGEA2, KLHL40, MIS18BP1, DMP1, RTKN2, TLX3, DUX4L13, GH2, IGHVII-65-1, MSH5,
GATA4, CECR2, HOXB7, MPPED1, HOXB3, SAGE1, RBFOX1, DUSP13B, PRF1, PIF1, CHRNB1, MYO18B, EXOC3L4, XRCC2, ATAD5, PPP2R2B, GPR50, RNF157, WDR62, TNFRSF13C, ELMOD1, CCDC150, KCNQ2, RASGRF1, NRAP,
MROH4P, FGFR4, FLT4, CHRNA4, NOP56P2, UNC45B, GATM, OVOS2P, FEV, FXYD6-FXYD2, WNK2, RP11-723C11.2, CNTRL, DOK7, DHRS2, HOXB5, CHRNG, PRAME, IGLL1, OTX2, VASH2, GAGE2E, DBF4B, GABRA3, SCN5A,
AC079987.2, RP13-26D14.2, SLC35F1, TP73, ADGRA1, MYBPC1, RP11-775A1.2, AVPR2, SMYD1, SLITRK5, CDH15, STRIP2, RCSD1, GABRQ, HOXB4, ANKRD18A, RPS6KL1, SPAG5, CENPF, KCNC1, NKX3-2, DUSP4, HOOK1, MYO3A, MYH7,
CKM, BPIFA1, ZNF519, LHX6, TRGV2, HOXB6, KCNJ11, XAGE1A, FOLR1, MTBP, BUB1B, OR14K1, MCM8, NUSAP1, AC006022.4, AF238380.8, FAM166AP1, FGF4, FIGLA, IL6RP1, MS4A13, OR7E83P, RP11-230C9.1, RP5-1100H13.3, RP5-831C21.1,
SPIC, TRIM49D1, YY1P1, SFRP5, DEPDC1B, CHRND, PIK3AP1, TNNI1, RP11-320N7.1, KIF23, MYMK, ABCC8, BMP7, HOXB2, PAWRP1, GAS2L3, C6orf15, SMC4, MGAT5B, ANLN, HOXB9, MYL11, DLGAP5, SOX21, SLC6A16,
NSD2, KCNH2, NPY5R, SBK2, OR10R3P, BCL6B, PAX7, MAGEA1, CAV3, GPR179, HOXB8, CIT, DUSP9, RP11-344L21.1, KIF14, NPBWR1, LYPD6, UGT8, TAC3, KIF18B, MYF5, GATA5, PDX1, SPAG6, MYL2,
OR2W3, WT1, RAPSN, KIAA1958, RBM28, BEND4, BECN2, NCAPGP2, RP1-302G2.5, VGLL2, EZH2, MYOD1, SYNE2, MEPE, LMNB1, NKX2-1, POU4F1, RP6-24A23.6, FAM163B, SHD, NKX2-4, RP11-408E5.4, AC006548.26, AC073464.11, AP000362.1,
CASP1P1, CH17-60O17.1, CH17-60O17.4, CTD-2272G21.1, CTD-2526L21.2, CTD-2587H24.4, CTD-2651B20.2, CYP4F32P, DUX4L10, DUX4L11, DUX4L14, DUX4L15, ENSAP3, FAM8A3P, FGFR1OP2P1, GAGE12C, GAGE12D, GKN3P, HBZ, HMGB1P29, IGHV3-42, IGHV3-79, IGLV3-29, IGLV7-46, KRTAP8-2P,
LA16C-349E11.1, MAGEB2, MGAT2P1, MRPL50P1, MTCO2P4, MYCLP2, NCOR1P3, OR8S21P, PPP1R26P3, PPP1R2P5, RP1-66C13.4, RP11-1149M3.2, RP11-130N24.2, RP11-16F15.4, RP11-179A10.3, RP11-197B12.1, RP11-294C11.11, RP11-294C11.3, RP11-300I6.5, RP11-366M4.14, RP11-432M8.19, RP11-544M22.3, RP11-636N17.1, RP11-983G14.2, RP4-607J2.1,
RPL7P3, RPP40P2, SSR1P2, TRBV12-2, TRIM43CP, TRIM51BP, UGT1A5, USP17L12, USP17L21, VDAC1P12, VN1R91P, UNCX, F13A1, IRS4, VAMP8, PLAC8, UTS2R, NGFR, CDCA3, SKP2, PLK4, AGR2, SFTA3, ELAVL2, MYL1,
CAMKV, TNNT2, SOST, ACTC1, CHRNA1, TESMIN, MMP9, LBX1, KIF20B, CCP110, ASPM, SLITRK3, BUB1, CKAP2, BCAN, CEP131, MYF6, KIF11, ST8SIA5, WNT3A, PRRT4, CNGA2, IGKV4-1, RP11-167P22.5, RP11-234B24.5

Transcription factor: ZNF714 (zinc finger protein 714)
